# Latent Autoimmune Diabetes in Adults

Organism: Homo sapiens
Source: DisGeNET, all sources
Class: Disease or Syndrome

Score 0.1 to 0.3 (6):
- PTPN22 (protein tyrosine phosphatase non-receptor type 22)
- INS (insulin)
- ATXN2 (ataxin 2)
- SH2B3 (SH2B adaptor protein 3)
- BACH2 (BACH transcriptional regulator 2)
- INS-IGF2 (INS-IGF2 readthrough)

Score below 0.1, mostly text-mined (33):
- CTLA4 (cytotoxic T-lymphocyte associated protein 4)
- DPP4 (dipeptidyl peptidase 4)
- GAD2 (glutamate decarboxylase 2)
- TCF7L2 (transcription factor 7 like 2)
- GAD1 (glutamate decarboxylase 1)
- HLA-DOA (major histocompatibility complex, class II, DO alpha)
- HLA-DQB1 (major histocompatibility complex, class II, DQ beta 1)
- SOX13 (SRY-box transcription factor 13)
- LINC01193 (long independently transcribed non-coding RNA 1193)
- MICA (MHC class I polypeptide-related sequence A)
- CD38 (CD38 molecule)
- CCR5 (C-C motif chemokine receptor 5)
- CSN2 (casein beta)
- DSPP (dentin sialophosphoprotein)
- FABP5 (fatty acid binding protein 5)
- GCG (glucagon)
- GPT (glutamic--pyruvic transaminase)
- HLA-DQA1 (major histocompatibility complex, class II, DQ alpha 1)
- HLA-DRB1 (major histocompatibility complex, class II, DR beta 1)
- HNF4A (hepatocyte nuclear factor 4 alpha)
- IFNG (interferon gamma)
- IL6 (interleukin 6)
- IL18 (interleukin 18)
- LAD1 (ladinin 1)
- PDE4B (phosphodiesterase 4B)
- TSPAN7 (tetraspanin 7)
- KDM4C (lysine demethylase 4C)
- FOXP3 (forkhead box P3)
- SOST (sclerostin)
- FTO (FTO alpha-ketoglutarate dependent dioxygenase)
- SUV39H2 (SUV39H2 histone lysine methyltransferase)
- SUMO4 (small ubiquitin like modifier 4)
- CCR2 (C-C motif chemokine receptor 2)

UMLS: C1739108
